Gene list: xpf
Species: Homo sapiens
Database: Harmonizome dataset GeneRIF Biological Term Annotations
Set type: biological term
Association: gene-biological term associations from literature-supported statements describing functions of genes
Measurement: association by literature curation

Genes (10):
ERCC1, ERCC4, ERCC5, FANCG, H2AX, KIF11, RPA1, SLX4, TERF2, XPA
